Disease: Atrial Septal Defect with Atrioventricular Conduction Defects
Species: Homo sapiens
Database: Rat Genome Database disease ontology annotations
Identifier: DOID:9006886
Synonyms: ASD with Atrioventricular Conduction Defects
Parent terms: is a atrial heart septal defect; is a Heart Block
Child terms with annotated genes: atrial heart septal defect 7 (1)
Evidence codes: IAGP association of genotype and phenotype

Genes annotated directly (1):
- NKX2-5 (NK2 homeobox 5): IAGP from ClinVar PMID:10587520; IAGP from ClinVar PMID:12074273; IAGP from ClinVar PMID:14607454; 9 more
